SNRK
Homo sapiens, Harmonizome dataset MSigDB Cancer Gene Co-expression Modules

SNF related kinase. SNRK is a member of the sucrose nonfermenting (SNF)-related kinase family of serine/threonine kinases (Kertesz et al., 2002 [PubMed 12234663]).[supplied by OMIM, Apr 2009] (NCBI Entrez Gene Database, 54861)

Link: http://www.broadinstitute.org/gsea/msigdb/cards/GNF2_SNRK
Set type: co-expressed gene
Association: gene-gene associations by co-expression of genes across collections of microarray samples
Measurement: gene expression by microarray or RNA-seq

Genes (28):
- BIN2 (bridging integrator 2)
- STK38 (serine/threonine kinase 38)
- KLRB1 (killer cell lectin like receptor B1)
- ARHGEF3 (Rho guanine nucleotide exchange factor 3)
- CCL5 (C-C motif chemokine ligand 5)
- PTPRC (protein tyrosine phosphatase receptor type C)
- RIPOR2 (RHO family interacting cell polarization regulator 2)
- STK10 (serine/threonine kinase 10)
- LCP2 (lymphocyte cytosolic protein 2)
- HECA (HECA ribonucleoprotein granule regulator)
- CYTH1 (cytohesin 1)
- SNRK (SNF related kinase)
- GPR65 (G protein-coupled receptor 65)
- JAK1 (Janus kinase 1)
- PARP8 (poly(ADP-ribose) polymerase family member 8)
- BTN3A3 (butyrophilin subfamily 3 member A3)
- CLEC2B (C-type lectin domain family 2 member B)
- SEMA4D (semaphorin 4D)
- ITGAL (integrin subunit alpha L)
- SYNRG (synergin gamma)
- CYTIP (cytohesin 1 interacting protein)
- MBNL1 (muscleblind like splicing regulator 1)
- MSL1 (MSL complex subunit 1)
- BTN3A1 (butyrophilin subfamily 3 member A1)
- CASP8 (caspase 8)
- RASGRP1 (RAS guanyl releasing protein 1)
- GIMAP6 (GTPase, IMAP family member 6)
- BTN3A2 (butyrophilin subfamily 3 member A2)
